GO term: isocitrate dehydrogenase (NAD+) activity
Species: Saccharomyces cerevisiae S288C
Database: Gene Ontology annotations
Description: Catalysis of the reaction: isocitrate + NAD+ = 2-oxoglutarate + CO2 + NADH.
Identifier: GO:0004449
Synonyms: isocitrate dehydrogenase (NAD) activity; isocitrate:NAD+ oxidoreductase (decarboxylating); NAD dependent isocitrate dehydrogenase activity; NAD isocitrate dehydrogenase activity; NAD isocitric dehydrogenase activity; NAD-linked isocitrate dehydrogenase activity
Parent terms: is a isocitrate dehydrogenase [NAD(P)+] activity
Aspect: molecular function
Evidence codes: IDA direct assay; IEA electronic annotation; RCA reviewed computational analysis

Genes annotated directly (2):
- IDH1 (isocitrate dehydrogenase (NAD(+)) IDH1): contributes to, IDA PMID:16884682; RCA (part of aerobic respiration; occurs in mitochondrion; has input D-threo-isocitrate(3-); has input NAD(1-); has output carbon dioxide) | enables, IEA
- IDH2 (isocitrate dehydrogenase (NAD(+)) IDH2): contributes to, IDA PMID:16884682; RCA (part of aerobic respiration; occurs in mitochondrion; has input D-threo-isocitrate(3-); has input NAD(1-); has output carbon dioxide) | enables, IEA

Complexes and other annotated entities (1):
- Mitochondrial isocitrate dehydrogenase complex (NAD+): enables, IDA PMID:11714283; RCA (part of primary metabolic process; occurs in cytosol; has input D-threo-isocitrate(3-); has input NAD(1-); has output carbon dioxide); RCA (part of aerobic respiration; occurs in mitochondrion; has input D-threo-isocitrate(3-); has input NAD(1-); has output carbon dioxide)
